fructose-6-phosphate binding
Candida parapsilosis CDC317, Gene Ontology annotations

Binding to fructose 6-phosphate.

Identifier: GO:0070095
Synonyms: fructose 6-phosphate binding
Parent terms: is a anion binding; is a carbohydrate derivative binding
Aspect: molecular function
Evidence codes: IEA electronic annotation

Genes annotated directly (1):
- PFK2 (6-phosphofructokinase subunit beta): enables, IEA
